Organism: Homo sapiens
Source: Harmonizome
Sets of proteins participating in pathways from Reactome, updated for 2024

Breakdown of the nuclear lamina: CASP6, LMNA, LMNB1
crenolanib-resistant FLT3 mutants: FLT3
TGFBR1 LBD Mutants in Cancer: FKBP1A, TGFB1, TGFBR1, TGFBR2
Enzymatic degradation of dopamine by COMT: COMT, LRTOMT, MAOA
Electron transport from NADPH to Ferredoxin: FDX1, FDX2, FDXR
Proline catabolism: ALDH4A1, PRODH, PRODH2
TGFBR2 Kinase Domain Mutants in Cancer: TGFB1, TGFBR1, TGFBR2
Transmission across Electrical Synapses: GJA10, GJC1, GJD2, PANX1, PANX2
Choline catabolism: ALDH7A1, BHMT, CHDH, DMGDH, SARDH, SLC44A1
Signaling by FGFR1 amplification mutants: FGFR1
RUNX3 regulates BCL2L11 (BIM) transcription: BCL2L11, FOXO3, RUNX3, SMAD3, SMAD4
NTRK2 activates RAC1: BDNF, DOCK3, FYN, NTRK2, RAC1
TGFBR1 KD Mutants in Cancer: SMAD2, SMAD3, TGFB1, TGFBR1, TGFBR2, ZFYVE9
Alternative Lengthening of Telomeres (ALT): ATRX, DAXX
Acetylation: NAT1, NAT2
HCN channels: HCN1, HCN2, HCN3, HCN4
Defective SLC24A5 causes oculocutaneous albinism 6 (OCA6): SLC24A5
MET activates STAT3: HGF, MET, STAT3
PTK6 Activates STAT3: PTK6, SOCS3, STAP2, STAT3
TFAP2 (AP-2) family regulates transcription of other transcription factors: CITED2, PITX2, TFAP2A, TFAP2C
Signalling to STAT3: NGF, NTRK1, STAT3
Beta oxidation of lauroyl-CoA to decanoyl-CoA-CoA: ACADL, ECHS1, HADH, HADHA, HADHB
MET activates PI3K/AKT signaling: GAB1, GRB2, HGF, MET, PIK3CA, PIK3R1
Activated NTRK2 signals through CDK5: BDNF, CDK5, CDK5R1, NTRK2, RAC1, TIAM1
Vitamins: CYP24A1, CYP26A1, CYP26B1, CYP26C1, CYP27B1, CYP2R1
RUNX3 Regulates Immune Response and Cell Migration: CBFB, ITGA4, ITGAL, RORC, RUNX3, SPP1
TNFR1-mediated ceramide production: NSMAF, RACK1, SMPD2, SMPD3, TNF, TNFRSF1A
Sodium-coupled sulphate, di- and tri-carboxylate transporters: SLC13A1, SLC13A2, SLC13A3, SLC13A4, SLC13A5
Biosynthesis of maresin-like SPMs: CYP1A2, CYP2C8, CYP2C9, CYP2D6, CYP2E1, CYP3A4
Proton-coupled monocarboxylate transport: BSG, EMB, SLC16A1, SLC16A3, SLC16A7, SLC16A8

Collection: Reactome Pathways 2024
